Organism: Canis lupus familiaris
Source: Gene Ontology annotations
Aspect: molecular function
Evidence codes: IBA biological aspect of ancestor; IEA electronic annotation

Genes annotated directly (2):
- A0A8I3MR17: enables, IEA; IBA
- HIBADH: enables, IEA; IBA

GO term: 3-hydroxyisobutyrate dehydrogenase activity
Catalysis of the reaction: 3-hydroxy-2-methylpropanoate + NAD+ = 2-methyl-3-oxopropanoate + NADH + H+.
Identifier: GO:0008442
Parent terms: is a oxidoreductase activity, acting on the CH-OH group of donors, NAD or NADP as acceptor
